Organism: Danio rerio
Source: Gene Ontology annotations
Aspect: cellular component
Evidence codes: IEA electronic annotation

Genes annotated directly (1):
- ltn1 (listerin E3 ubiquitin protein ligase 1): part of, IEA

GO term: RQC complex
A multiprotein complex that forms a stable complex with large ribosomal subunits (60S in eukaryotes and 50S in prokaryotes) containing stalled polypeptides and triggers their degradation (ribosomal quality control). In budding yeast, this complex includes Cdc48p, Rkr1p, Tae2p, Rqc1p, Npl4p and Ufd1p proteins.
Identifier: GO:1990112
Synonyms: ribosome quality control complex; ribosome-bound quality control complex
Parent terms: is a protein-containing complex
